GO term: putrescine catabolic process
Species: Rattus norvegicus
Database: Gene Ontology annotations
Description: The chemical reactions and pathways resulting in the breakdown of putrescine, 1,4-diaminobutane; putrescine is the metabolic precursor of spermidine and spermine.
Identifier: GO:0009447
Synonyms: putrescine breakdown; putrescine catabolism; putrescine degradation
Parent terms: is a polyamine catabolic process; is a putrescine metabolic process
Aspect: biological process
Evidence codes: IEA electronic annotation; ISO sequence orthology

Genes annotated directly (1):
- Paox (polyamine oxidase): involved in, IEA; ISO
